GO term: calmodulin-lysine N-methyltransferase activity
Species: Arabidopsis thaliana
Database: Gene Ontology annotations
Description: Catalysis of the reaction: S-adenosyl-L-methionine + calmodulin L-lysine = S-adenosyl-L-homocysteine + calmodulin N6-methyl-L-lysine.
Identifier: GO:0018025
Parent terms: is a protein-lysine N-methyltransferase activity
Aspect: molecular function
Evidence codes: IBA biological aspect of ancestor; IEA electronic annotation; IMP mutant phenotype; ISS sequence or structural similarity

Genes annotated directly (1):
- AT4G35987 (S-adenosyl-L-methionine-dependent methyltransferases superfamily protein): enables, IMP PMID:24285794; IEA; ISS; IBA
